microRNA set: heart trabecula formation (GO:0060347)
Species: Mus musculus
Database: miEAA, GO Annotations indirect mature

microRNAs (29):
mmu-let-7b-5p, mmu-miR-1199-5p, mmu-miR-124-3p, mmu-miR-125b-1-3p, mmu-miR-133a-3p, mmu-miR-136-5p, mmu-miR-150-5p, mmu-miR-17-5p, mmu-miR-181a-5p, mmu-miR-181b-5p, mmu-miR-181c-5p, mmu-miR-181d-5p, mmu-miR-1a-3p, mmu-miR-20a-5p, mmu-miR-21a-5p, mmu-miR-26a-5p, mmu-miR-3069-3p, mmu-miR-3095-3p, mmu-miR-324-3p, mmu-miR-329-3p, mmu-miR-340-5p, mmu-miR-362-3p, mmu-miR-370-3p, mmu-miR-377-3p, mmu-miR-378a-3p,
mmu-miR-466f-3p, mmu-miR-466i-3p, mmu-miR-543-3p, mmu-miR-9-5p
